lens fiber cell morphogenesis
Danio rerio, FishEnrichr library Phenotype GeneRIF Predicted zscore

Set type: genes predicted for the term from their co-expression with genes already linked to it

Genes (71):
- ssrp1a (structure specific recognition protein 1a)
- smad1 (SMAD family member 1)
- ajuba (ajuba LIM protein)
- her8a (hairy-related 8a)
- akap12b (A-kinase anchoring protein 12b)
- plxnb2a.1 (plexin b2a, tandem duplicate 1)
- ephb4b (eph receptor B4b)
- aurkb (aurora kinase B)
- arf5 (ADP-ribosylation factor 5)
- pard6gb (par-6 family cell polarity regulator gamma b)
- cdt1 (chromatin licensing and DNA replication factor 1)
- akt2 (AKT serine/threonine kinase 2)
- hdac1 (histone deacetylase 1)
- sulf1 (sulfatase 1)
- ttk (ttk protein kinase)
- wls (Wnt ligand secretion mediator)
- ror2 (receptor tyrosine kinase-like orphan receptor 2)
- fbl (fibrillarin rRNA 2'-O-methyltransferase)
- lamb1a (laminin subunit beta 1a)
- fgfr1a (fibroblast growth factor receptor 1a)
- aspm (assembly factor for spindle microtubules)
- gspt1l (G1 to S phase transition 1, like)
- vangl2 (VANGL planar cell polarity protein 2)
- uhrf1 (ubiquitin-like with PHD and ring finger domains 1)
- dld (deltaD)
- ryk (receptor like tyrosine kinase)
- dtl (denticleless E3 ubiquitin protein ligase adapter)
- rarab (retinoic acid receptor, alpha b)
- rac1a (Rac family small GTPase 1a)
- id1 (inhibitor of DNA binding 1, HLH protein)
- igf2bp1 (insulin like growth factor 2 mRNA binding protein 1)
- ccnd1 (cyclin D1)
- gli2a (GLI family zinc finger 2a)
- sox11b (SRY-box transcription factor 11b)
- tnpo2a (transportin 2a)
- elavl1a (ELAV like RNA binding protein 1a)
- yap1 (Yes1 associated transcriptional regulator)
- greb1 (growth regulating estrogen receptor binding 1)
- sec31a (SEC31 homolog A, COPII coat complex component)
- jam3b (junctional adhesion molecule 3b)
- cdkn1ca (cyclin dependent kinase inhibitor 1Ca)
- amotl2a (angiomotin like 2a)
- racgap1 (Rac GTPase activating protein 1)
- esco2 (establishment of sister chromatid cohesion N-acetyltransferase 2)
- nus1 (NUS1 dehydrodolichyl diphosphate synthase subunit)
- sall4 (spalt-like transcription factor 4)
- arf1 (ARF GTPase 1)
- ncapd2 (non-SMC condensin I complex, subunit D2)
- smo (smoothened, frizzled class receptor)
- dla (deltaA)
- fzd7a (frizzled class receptor 7a)
- fzd7b (frizzled class receptor 7b)
- sae1 (SUMO1 activating enzyme subunit 1)
- selenoh (selenoprotein H)
- flii (FLII actin remodeling protein)
- rrm2 (ribonucleotide reductase M2 polypeptide)
- ctnna1 (catenin alpha 1)
- gar1 (GAR1 ribonucleoprotein)
- lfng (LFNG O-fucosylpeptide 3-beta-N-acetylglucosaminyltransferase)
- etv4 (ETS variant transcription factor 4)
- plod1a (procollagen-lysine, 2-oxoglutarate 5-dioxygenase 1a)
- smarca4a (SWI/SNF related BAF chromatin remodeling complex subunit ATPase 4a)
- hcfc1a (host cell factor C1a)
- cemip2 (cell migration inducing hyaluronidase 2)
- snu13b (SNU13 homolog, small nuclear ribonucleoprotein b (U4/U6.U5))
- cdc25b (cell division cycle 25B)
- chd7 (chromodomain helicase DNA binding protein 7)
- rbpja (recombination signal binding protein for immunoglobulin kappa J region a)
- gpc4 (glypican 4)
- ncaph (non-SMC condensin I complex, subunit H)
- dvl2 (dishevelled segment polarity protein 2)
